# Constitutive Androstane Receptor Pathway

Organism: Homo sapiens
Source: miEAA, miRPathDB WikiPathways mature

microRNAs (14):
hsa-miR-429, hsa-miR-21-5p, hsa-miR-626, hsa-miR-223-3p, hsa-miR-4278, hsa-miR-5590-5p, hsa-miR-6876-3p, hsa-miR-200b-3p, hsa-miR-3692-3p, hsa-miR-3943, hsa-miR-9-3p, hsa-miR-22-3p, hsa-miR-6757-5p, hsa-miR-200c-3p
